Disease: Dentinogenesis imperfecta type 3
Species: Homo sapiens
Database: Orphanet rare diseases and associated genes
Description: Dentinogenesis imperfecta type 3 (DGI-3) is a rare, severe form of dentinogenesis imperfecta (DGI) characterized by opalescent primary and permanent teeth, marked attrition, large pulp chambers, multiple pulp exposure and shell teeth radiographically (i.e. teeth which appear hollow due to dentin hypotrophy).
Identifier: ORPHA:166265
Parent terms: is a Dentinogenesis imperfecta

Associated genes (1):
- DSPP (dentin sialophosphoprotein): disease-causing germline mutation(s)
